B cell, Kidney, Renal Cell Carcinoma
Homo sapiens, CellMarker 2.0

Cell Ontology: CL:0000236
Papers: Single-cell transcriptomes from human kidneys reveal the cellular identity of renal tumors. Science (New York, N.Y.) 2018 (PMID 30093597)
Tissue: Kidney
Condition: Renal Cell Carcinoma

Marker genes (252):
- ABCB4: single-cell sequencing (PMID 30093597)
- ACSM3 (acyl-CoA synthetase medium chain family member 3): single-cell sequencing (PMID 30093597)
- ADAM28: single-cell sequencing (PMID 30093597)
- AFF3: single-cell sequencing (PMID 30093597)
- AFF4: single-cell sequencing (PMID 30093597)
- AIDA: single-cell sequencing (PMID 30093597)
- AIM2: single-cell sequencing (PMID 30093597)
- ANKRD13A: single-cell sequencing (PMID 30093597)
- ANKRD44: single-cell sequencing (PMID 30093597)
- AP1S3: single-cell sequencing (PMID 30093597)
- ARHGAP24: single-cell sequencing (PMID 30093597)
- ARID5B: single-cell sequencing (PMID 30093597)
- ATP2B1 (ATPase plasma membrane Ca2+ transporting 1): single-cell sequencing (PMID 30093597)
- BACH2: single-cell sequencing (PMID 30093597)
- BANK1: single-cell sequencing (PMID 30093597)
- BCAS4: single-cell sequencing (PMID 30093597)
- BCL11A: single-cell sequencing (PMID 30093597)
- BCL7A: single-cell sequencing (PMID 30093597)
- BEND5: single-cell sequencing (PMID 30093597)
- BIRC3: single-cell sequencing (PMID 30093597)
- BLK: single-cell sequencing (PMID 30093597)
- BLNK: single-cell sequencing (PMID 30093597)
- BTLA (B and T lymphocyte associated): single-cell sequencing (PMID 30093597)
- C17orf67: single-cell sequencing (PMID 30093597)
- CBFA2T3: single-cell sequencing (PMID 30093597)
- CCDC191: single-cell sequencing (PMID 30093597)
- CCR6: single-cell sequencing (PMID 30093597)
- CCR7: single-cell sequencing (PMID 30093597)
- CCSER1: single-cell sequencing (PMID 30093597)
- CD19: single-cell sequencing (PMID 30093597)
- CD200 (CD200 molecule): single-cell sequencing (PMID 30093597)
- CD22: single-cell sequencing (PMID 30093597)
- CD24: single-cell sequencing (PMID 30093597)
- CD37: single-cell sequencing (PMID 30093597)
- CD40: single-cell sequencing (PMID 30093597)
- CD52: single-cell sequencing (PMID 30093597)
- CD55: single-cell sequencing (PMID 30093597)
- CD69 (CD69 molecule): single-cell sequencing (PMID 30093597)
- CD74: single-cell sequencing (PMID 30093597)
- CD79A: single-cell sequencing (PMID 30093597)
- CD79B: single-cell sequencing (PMID 30093597)
- CD83: single-cell sequencing (PMID 30093597)
- CDCA7L: single-cell sequencing (PMID 30093597)
- CEPT1: single-cell sequencing (PMID 30093597)
- CERS4: single-cell sequencing (PMID 30093597)
- CHD7: single-cell sequencing (PMID 30093597)
- CLMB: single-cell sequencing (PMID 30093597)
- COBLL1: single-cell sequencing (PMID 30093597)
- COL19A1: single-cell sequencing (PMID 30093597)
- COL4A4 (collagen type IV alpha 4 chain): single-cell sequencing (PMID 30093597)
- COL9A3: single-cell sequencing (PMID 30093597)
- CPNE5: single-cell sequencing (PMID 30093597)
- CR2: single-cell sequencing (PMID 30093597)
- CSNK1G3: single-cell sequencing (PMID 30093597)
- CTD-3184A7.4: single-cell sequencing (PMID 30093597)
- CXCR4: single-cell sequencing (PMID 30093597)
- CXCR5 (C-X-C motif chemokine receptor 5): single-cell sequencing (PMID 30093597)
- CXXC5: single-cell sequencing (PMID 30093597)
- CYB561A3: single-cell sequencing (PMID 30093597)
- CYFIP2: single-cell sequencing (PMID 30093597)
- DAPP1 (dual adaptor of phosphotyrosine and 3-phosphoinositides 1): single-cell sequencing (PMID 30093597)
- DHTKD1: single-cell sequencing (PMID 30093597)
- DRAM2 (DNA damage regulated autophagy modulator 2): single-cell sequencing (PMID 30093597)
- EAF2: single-cell sequencing (PMID 30093597)
- EBF1: single-cell sequencing (PMID 30093597)
- EBLN3P: reported as EBLN3; single-cell sequencing (PMID 30093597)
- EEF1B2: single-cell sequencing (PMID 30093597)
- EEF2: single-cell sequencing (PMID 30093597)
- ERP29: single-cell sequencing (PMID 30093597)
- FAM177B: single-cell sequencing (PMID 30093597)
- FCER2: single-cell sequencing (PMID 30093597)
- FCMR: single-cell sequencing (PMID 30093597)
- FCRL1: single-cell sequencing (PMID 30093597)
- FCRL2: single-cell sequencing (PMID 30093597)
- FCRL5: single-cell sequencing (PMID 30093597)
- FCRLA (Fc receptor like A): single-cell sequencing (PMID 30093597)
- GABPB1-AS1 (GABPB1 antisense RNA 1): single-cell sequencing (PMID 30093597)
- GALNTL6: single-cell sequencing (PMID 30093597)
- GLRA3: single-cell sequencing (PMID 30093597)
- GNB5: single-cell sequencing (PMID 30093597)
- GNG7: single-cell sequencing (PMID 30093597)
- GPM6A: single-cell sequencing (PMID 30093597)
- GPR18: single-cell sequencing (PMID 30093597)
- GPR183: single-cell sequencing (PMID 30093597)
- HHEX: single-cell sequencing (PMID 30093597)
- HIP1R: single-cell sequencing (PMID 30093597)
- HLA-DMA: single-cell sequencing (PMID 30093597)
- HLA-DMB (major histocompatibility complex, class II, DM beta): single-cell sequencing (PMID 30093597)
- HLA-DOB (major histocompatibility complex, class II, DO beta): single-cell sequencing (PMID 30093597)
- HLA-DPA1 (major histocompatibility complex, class II, DP alpha 1): single-cell sequencing (PMID 30093597)
- HLA-DPB1: single-cell sequencing (PMID 30093597)
- HLA-DQA1: single-cell sequencing (PMID 30093597)
- HLA-DQB1: single-cell sequencing (PMID 30093597)
- HLA-DRA: single-cell sequencing (PMID 30093597)
- HLA-DRB1: single-cell sequencing (PMID 30093597)
- HLA-DRB5: single-cell sequencing (PMID 30093597)
- HRK: single-cell sequencing (PMID 30093597)
- HSH2D: single-cell sequencing (PMID 30093597)
- HVCN1: single-cell sequencing (PMID 30093597)
- ID3: single-cell sequencing (PMID 30093597)
- IFT57: single-cell sequencing (PMID 30093597)
- IGHA1: single-cell sequencing (PMID 30093597)
- IGHA2: single-cell sequencing (PMID 30093597)
- IGHD: single-cell sequencing (PMID 30093597)
- IGHE: single-cell sequencing (PMID 30093597)
- IGHG1: single-cell sequencing (PMID 30093597)
- IGHG2: single-cell sequencing (PMID 30093597)
- IGHG3: single-cell sequencing (PMID 30093597)
- IGHM (immunoglobulin heavy constant mu): single-cell sequencing (PMID 30093597)
- IGHV3-23: single-cell sequencing (PMID 30093597)
- IGKC: single-cell sequencing (PMID 30093597)
- IGKV1-12: single-cell sequencing (PMID 30093597)
- IGLC2: single-cell sequencing (PMID 30093597)
- IGLC3: single-cell sequencing (PMID 30093597)
- IGLC7: single-cell sequencing (PMID 30093597)
- IGLL5: single-cell sequencing (PMID 30093597)
- IL12A: single-cell sequencing (PMID 30093597)
- IL6: single-cell sequencing (PMID 30093597)
- INPP5D: single-cell sequencing (PMID 30093597)
- INTU: single-cell sequencing (PMID 30093597)
- IRF8: single-cell sequencing (PMID 30093597)
- ISG20: single-cell sequencing (PMID 30093597)
- JADE3: single-cell sequencing (PMID 30093597)
- JCHAIN: single-cell sequencing (PMID 30093597)
- KHDRBS2: single-cell sequencing (PMID 30093597)
- KLF2: single-cell sequencing (PMID 30093597)
- LCN8: single-cell sequencing (PMID 30093597)
- LTB: single-cell sequencing (PMID 30093597)
- LY9: single-cell sequencing (PMID 30093597)
- LYN: single-cell sequencing (PMID 30093597)
- MARCKSL1: single-cell sequencing (PMID 30093597)
- MDS2: single-cell sequencing (PMID 30093597)
- MEF2C: single-cell sequencing (PMID 30093597)
- MFN1: single-cell sequencing (PMID 30093597)
- MGAT5: single-cell sequencing (PMID 30093597)
- MICAL3: single-cell sequencing (PMID 30093597)
- MIR29B2CHG: reported as C1orf132; single-cell sequencing (PMID 30093597)
- MS4A1: single-cell sequencing (PMID 30093597)
- MTRNR2L8: single-cell sequencing (PMID 30093597)
- MTSS1: single-cell sequencing (PMID 30093597)
- MYC: single-cell sequencing (PMID 30093597)
- NCF1: single-cell sequencing (PMID 30093597)
- NFKBID: single-cell sequencing (PMID 30093597)
- NIBAN3: reported as FAM129C; single-cell sequencing (PMID 30093597)
- NOP53: reported as GLTSCR2; single-cell sequencing (PMID 30093597)
- NPM1: single-cell sequencing (PMID 30093597)
- NR4A1: single-cell sequencing (PMID 30093597)
- NT5E: single-cell sequencing (PMID 30093597)
- NUAK2: single-cell sequencing (PMID 30093597)
- OAZ1: single-cell sequencing (PMID 30093597)
- ODC1: single-cell sequencing (PMID 30093597)
- ORAI2: single-cell sequencing (PMID 30093597)
- OSBPL10: single-cell sequencing (PMID 30093597)
- OSBPL10-AS1: single-cell sequencing (PMID 30093597)
- P2RX5: single-cell sequencing (PMID 30093597)
- P2RX5-TAX1BP3: single-cell sequencing (PMID 30093597)
- PARP1: single-cell sequencing (PMID 30093597)
- PARP15: single-cell sequencing (PMID 30093597)
- PAWR: single-cell sequencing (PMID 30093597)
- PAX5 (paired box 5): single-cell sequencing (PMID 30093597)
- PCDH9: single-cell sequencing (PMID 30093597)
- PDLIM1: single-cell sequencing (PMID 30093597)
- PEG10: single-cell sequencing (PMID 30093597)
- PHACTR1: single-cell sequencing (PMID 30093597)
- PKHD1L1: single-cell sequencing (PMID 30093597)
- PKIG (cAMP-dependent protein kinase inhibitor gamma): single-cell sequencing (PMID 30093597)
- PLAC8: single-cell sequencing (PMID 30093597)
- PLEKHF2: single-cell sequencing (PMID 30093597)
- PLEKHG7: single-cell sequencing (PMID 30093597)
- PNOC: single-cell sequencing (PMID 30093597)
- POU2AF1: single-cell sequencing (PMID 30093597)
- POU2F2: single-cell sequencing (PMID 30093597)
- PPM1K: single-cell sequencing (PMID 30093597)
- PRCD: single-cell sequencing (PMID 30093597)
- PRDM2: single-cell sequencing (PMID 30093597)
- PRDM4: single-cell sequencing (PMID 30093597)
- PRKCB: single-cell sequencing (PMID 30093597)
- PTPRK: single-cell sequencing (PMID 30093597)
- QRSL1: single-cell sequencing (PMID 30093597)
- RAB30: single-cell sequencing (PMID 30093597)
- RALGPS2: single-cell sequencing (PMID 30093597)
- RASGRP2: single-cell sequencing (PMID 30093597)
- RASGRP3: single-cell sequencing (PMID 30093597)
- RASSF6: single-cell sequencing (PMID 30093597)
- RCSD1: single-cell sequencing (PMID 30093597)
- RHOBTB2: single-cell sequencing (PMID 30093597)
- RIC3: single-cell sequencing (PMID 30093597)
- RIPOR2: reported as FAM65B; single-cell sequencing (PMID 30093597)
- RNASE6: single-cell sequencing (PMID 30093597)
- RNASET2 (ribonuclease T2): single-cell sequencing (PMID 30093597)
- RPL22: single-cell sequencing (PMID 30093597)
- RPL22L1: single-cell sequencing (PMID 30093597)
- RPS11: single-cell sequencing (PMID 30093597)
- RPS13: single-cell sequencing (PMID 30093597)
- RRAS2 (RAS related 2): single-cell sequencing (PMID 30093597)
- SAV1: single-cell sequencing (PMID 30093597)
- SC5D: single-cell sequencing (PMID 30093597)
- SCIMP: single-cell sequencing (PMID 30093597)
- SEL1L3: single-cell sequencing (PMID 30093597)
- SELL: single-cell sequencing (PMID 30093597)
- SEMA4B: single-cell sequencing (PMID 30093597)
- SETBP1: single-cell sequencing (PMID 30093597)
- SETMAR: reported as Mar1; single-cell sequencing (PMID 30093597)
- SHISA8: single-cell sequencing (PMID 30093597)
- SIDT1: single-cell sequencing (PMID 30093597)
- SIDT2: single-cell sequencing (PMID 30093597)
- SMARCB1: single-cell sequencing (PMID 30093597)
- SMC6: single-cell sequencing (PMID 30093597)
- SMIM14: single-cell sequencing (PMID 30093597)
- SNHG7: single-cell sequencing (PMID 30093597)
- SNHG8: single-cell sequencing (PMID 30093597)
- SNN: single-cell sequencing (PMID 30093597)
- SNX2: single-cell sequencing (PMID 30093597)
- SNX22: single-cell sequencing (PMID 30093597)
- SNX29: single-cell sequencing (PMID 30093597)
- SOBP: single-cell sequencing (PMID 30093597)
- SP110: single-cell sequencing (PMID 30093597)
- SP140: single-cell sequencing (PMID 30093597)
- SPIB: single-cell sequencing (PMID 30093597)
- SSPN: single-cell sequencing (PMID 30093597)
- ST6GAL1: single-cell sequencing (PMID 30093597)
- STAG3 (STAG3 cohesin complex component): single-cell sequencing (PMID 30093597)
- STAP1 (signal transducing adaptor family member 1): single-cell sequencing (PMID 30093597)
- STEAP1B: single-cell sequencing (PMID 30093597)
- STRBP: single-cell sequencing (PMID 30093597)
- STX7: single-cell sequencing (PMID 30093597)
- SWAP70: single-cell sequencing (PMID 30093597)
- SYPL1: single-cell sequencing (PMID 30093597)
- TAGAP: single-cell sequencing (PMID 30093597)
- TCF4: single-cell sequencing (PMID 30093597)
- TCL1A: single-cell sequencing (PMID 30093597)
- TCOF1: single-cell sequencing (PMID 30093597)
- TFEB: single-cell sequencing (PMID 30093597)
- TIPIN: single-cell sequencing (PMID 30093597)
- TLE1: single-cell sequencing (PMID 30093597)
- TLR10: single-cell sequencing (PMID 30093597)
- TMEM154: single-cell sequencing (PMID 30093597)
- TMEM243: single-cell sequencing (PMID 30093597)
- TNFRSF13B: single-cell sequencing (PMID 30093597)
- TNFRSF13C: single-cell sequencing (PMID 30093597)
- TPD52 (tumor protein D52): single-cell sequencing (PMID 30093597)
- TSPAN13: single-cell sequencing (PMID 30093597)
- UGT8: single-cell sequencing (PMID 30093597)
- UVRAG: single-cell sequencing (PMID 30093597)
- VPREB3: single-cell sequencing (PMID 30093597)
- ZBED5: single-cell sequencing (PMID 30093597)
- ZDHHC21: single-cell sequencing (PMID 30093597)
- ZNF107: single-cell sequencing (PMID 30093597)
- ZNF296: single-cell sequencing (PMID 30093597)
- ZNF532: single-cell sequencing (PMID 30093597)
- ZNF860: single-cell sequencing (PMID 30093597)
- ZNF90: single-cell sequencing (PMID 30093597)
